Organism: Xenopus laevis
Source: Gene Ontology annotations
Aspect: molecular function
Evidence codes: IEA electronic annotation

Genes annotated directly: enables, IEA (5):
chdh.L g6pd.L h6pd.L h6pd.S l2hgdh.L

Further genes annotated to more specific terms (120):
- adh5.L (alcohol dehydrogenase 5 (class III), chi polypeptide L homeolog)
- adh7.S (alcohol dehydrogenase 7 (class IV), mu or sigma polypeptide S homeolog)
- adhfe1.S (alcohol dehydrogenase, iron containing 1 S homeolog)
- akr1a1.L (aldo-keto reductase family 1, member A1 (aldehyde reductase) L homeolog)
- akr1a1.S (aldo-keto reductase family 1, member A1 (aldehyde reductase) S homeolog)
- bdh1a.L (3-hydroxybutyrate dehydrogenase, type 1 A L homeolog)
- bdh2.L (3-hydroxybutyrate dehydrogenase 2 L homeolog)
- cbr1.2.S (carbonyl reductase 1, gene 2 S homeolog)
- cbr1.3.L (carbonyl reductase 1, gene 3 L homeolog)
- cbr1.L (carbonyl reductase 1, gene 1 L homeolog)
- cbr1.S (carbonyl reductase 1, gene 1 S homeolog)
- cryl1.L (crystallin lambda 1 L homeolog)
- cryl1.S (crystallin lambda 1 S homeolog)
- ctbp1.L (C-terminal binding protein 1 L homeolog)
- ctbp1.S (C-terminal binding protein 1 S homeolog)
- ctbp2.L (C-terminal binding protein 2 L homeolog)
- ctbp2l.L (C-terminal binding protein 2 like L homeolog)
- ctbp2l.S (C-terminal binding protein 2 like S homeolog)
- d2hgdh.S (D-2-hydroxyglutarate dehydrogenase S homeolog)
- dcxr.L (dicarbonyl/L-xylulose reductase L homeolog)
- dhdl.L (trans-1,2-dihydrobenzene-1,2-diol dehydrogenase like L homeolog)
- dhrs11.L (dehydrogenase/reductase (SDR family) member 11 L homeolog)
- dhrs11.S (dehydrogenase/reductase (SDR family) member 11 S homeolog)
- dhrs3.L (dehydrogenase/reductase (SDR family) member 3 L homeolog)
- dhrs3.S (dehydrogenase/reductase (SDR family) member 3 S homeolog)
- dhrs4.L (dehydrogenase/reductase (SDR family) member 4 L homeolog)
- dhrs7b.L (dehydrogenase/reductase (SDR family) member 7B L homeolog)
- dhrs7b.S (dehydrogenase/reductase (SDR family) member 7B S homeolog)
- dhrs7c.L (dehydrogenase/reductase (SDR family) member 7C L homeolog)
- dhrs7c.S (dehydrogenase/reductase (SDR family) member 7C S homeolog)
- ehhadh.S (enoyl-CoA, hydratase/3-hydroxyacyl CoA dehydrogenase S homeolog)
- fasn.L (fatty acid synthase L homeolog)
- gpd1.L (glycerol-3-phosphate dehydrogenase 1 L homeolog)
- gpd1l.L (glycerol-3-phosphate dehydrogenase 1 like L homeolog)
- gpd2.L (glycerol-3-phosphate dehydrogenase 2 L homeolog)
- gpd2.S (glycerol-3-phosphate dehydrogenase 2 S homeolog)
- grhpr.2.L (glyoxylate reductase/hydroxypyruvate reductase, gene 2 L homeolog)
- grhpr.L (glyoxylate reductase/hydroxypyruvate reductase, gene 1 L homeolog)
- hadh.L (hydroxyacyl-CoA dehydrogenase L homeolog)
- hadha.L (hydroxyacyl-CoA dehydrogenase trifunctional multienzyme complex subunit alpha L homeolog)
- hadha.S (hydroxyacyl-CoA dehydrogenase trifunctional multienzyme complex subunit alpha S homeolog)
- hao2.L (hydroxyacid oxidase 2 (long chain) L homeolog)
- hao2.S (hydroxyacid oxidase 2 (long chain) S homeolog)
- hibadh.L (3-hydroxyisobutyrate dehydrogenase L homeolog)
- hibadh.S (3-hydroxyisobutyrate dehydrogenase S homeolog)
- hmgcr.L (3-hydroxy-3-methylglutaryl-CoA reductase L homeolog)
- hmgcr.S (3-hydroxy-3-methylglutaryl-CoA reductase S homeolog)
- hpgd.L (15-hydroxyprostaglandin dehydrogenase L homeolog)
- hpgd.S (15-hydroxyprostaglandin dehydrogenase S homeolog)
- hsd11b1.L (hydroxysteroid (11-beta) dehydrogenase 1 L homeolog)
- hsd11b1.S (hydroxysteroid (11-beta) dehydrogenase 1 S homeolog)
- hsd11b1l.2.L (hydroxysteroid (11-beta) dehydrogenase 1-like, gene 2 L homeolog)
- hsd11b1l.2.S (hydroxysteroid (11-beta) dehydrogenase 1-like, gene 2 S homeolog # L to S move genepage)
- hsd17b10.L (hydroxysteroid (17-beta) dehydrogenase 10 L homeolog)
- hsd17b11.L (hydroxysteroid (17-beta) dehydrogenase 11 L homeolog)
- hsd17b12.L (hydroxysteroid (17-beta) dehydrogenase 12 L homeolog)
- hsd17b12.S (hydroxysteroid (17-beta) dehydrogenase 12 S homeolog)
- hsd17b13.L (hydroxysteroid (17-beta) dehydrogenase 13 L homeolog)
- hsd17b3.L (hydroxysteroid (17-beta) dehydrogenase 3 L homeolog)
- hsd17b4.L (hydroxysteroid (17-beta) dehydrogenase 4 L homeolog)
- hsd17b8.S (hydroxysteroid (17-beta) dehydrogenase 8 S homeolog)
- hsd3b1.L (hydroxy-delta-5-steroid dehydrogenase, 3 beta- and steroid delta-isomerase 1 L homeolog)
- hsd3b7.L (hydroxy-delta-5-steroid dehydrogenase, 3 beta- and steroid delta-isomerase 7 L homeolog)
- hsd3b7.S (hydroxy-delta-5-steroid dehydrogenase, 3 beta- and steroid delta-isomerase 7 S homeolog)
- hsd3b7l.L (hydroxy-delta-5-steroid dehydrogenase, 3 beta- and steroid delta-isomerase 7 like L homeolog)
- hsdl1.L (hydroxysteroid dehydrogenase like 1 L homeolog)
- idh1.L (isocitrate dehydrogenase 1 (NADP+) L homeolog)
- idh1.S (isocitrate dehydrogenase 1 (NADP+) S homeolog)
- idh2.L (isocitrate dehydrogenase 2 (NADP+), mitochondrial L homeolog)
- idh2.S (isocitrate dehydrogenase 2 (NADP+), mitochondrial S homeolog)
- idh3a.L (isocitrate dehydrogenase (NAD(+)) 3 alpha L homeolog)
- idh3a.S (isocitrate dehydrogenase (NAD(+)) 3 alpha S homeolog)
- idh3b.S (isocitrate dehydrogenase (NAD(+)) 3 beta S homeolog)
- idh3g.S (isocitrate dehydrogenase (NAD(+)) 3 gamma S homeolog)
- impdh1.L (inosine monophosphate dehydrogenase 1 L homeolog)
- impdh2.L (IMP (inosine 5'-monophosphate) dehydrogenase 2 L homeolog)
- impdh2.S (IMP (inosine 5'-monophosphate) dehydrogenase 2 S homeolog)
- kcnab2.L (potassium channel, voltage gated subfamily A regulatory beta subunit 2 L homeolog)
- kdsr.L (3-ketodihydrosphingosine reductase L homeolog)
- ldha.L (lactate dehydrogenase A L homeolog)
- ldha.S (lactate dehydrogenase A S homeolog)
- ldhb.L (lactate dehydrogenase B L homeolog)
- ldhb.S (lactate dehydrogenase B S homeolog)
- ldhd.L (lactate dehydrogenase D L homeolog)
- mdh1.S (malate dehydrogenase 1 S homeolog)
- mdh1b.L (malate dehydrogenase 1B L homeolog)
- mdh2.L (malate dehydrogenase 2 L homeolog)
- mdh2.S (malate dehydrogenase 2 S homeolog)
- me1.L (malic enzyme 1, NADP(+)-dependent, cytosolic L homeolog)
- me2.L (malic enzyme 2, NAD(+)-dependent, mitochondrial L homeolog)
- me2.S (malic enzyme 2, NAD(+)-dependent, mitochondrial S homeolog)
- me3.L (malic enzyme 3, NADP(+)-dependent, mitochondrial L homeolog)
- MGC147226.S (uncharacterized protein MGC147226 S homeolog)
- MGC79752.L (MGC79752 protein L homeolog)
- nsdhl.L (NAD(P) dependent 3-beta-hydroxysteroid dehydrogenase NSDHL L homeolog)
- nsdhl.S (NAD(P) dependent 3-beta-hydroxysteroid dehydrogenase NSDHL S homeolog)
- pgd.L (phosphogluconate dehydrogenase L homeolog)
- phgdh.L (phosphoglycerate dehydrogenase L homeolog)
- phgdh.S (phosphoglycerate dehydrogenase S homeolog)
- prxl2b.L (peroxiredoxin like 2B L homeolog)
- rdh10.L (retinol dehydrogenase 10 L homeolog)
- rdh10.S (retinol dehydrogenase 10 S homeolog)
- rdh13.L (retinol dehydrogenase 13 (all-trans/9-cis) L homeolog)
- rdh20.L (retinol dehydrogenase 20 L homeolog)
- rdh7.L (retinol dehydrogenase 7 L homeolog)
- rdh8.S (retinol dehydrogenase 8 S homeolog)
- sdr16c5.L (short chain dehydrogenase/reductase family 16C member 5 L homeolog)
- sdr42e1.L (short chain dehydrogenase/reductase family 42E, member 1 L homeolog)
- sdr42e2.L (short chain dehydrogenase/reductase family 42E, member 2 L homeolog)
- sord.L (sorbitol dehydrogenase L homeolog)
- sord.S (sorbitol dehydrogenase S homeolog)
- tdh.L (L-threonine dehydrogenase L homeolog)
- tdh.S (L-threonine dehydrogenase S homeolog)
- uevld.L (UEV and lactate/malate dehyrogenase domains L homeolog)
- ugdh.L (UDP-glucose 6-dehydrogenase L homeolog)
- ugdh.S (UDP-glucose 6-dehydrogenase S homeolog)
- ugdhl.L (UDP-glucose dehydrogenase like L homeolog)
- XB1000829.S (uncharacterized XB1000829 S homeolog)
- XB5863530.S
- XB5994047.L (uncharacterized XB5994047 L homeolog)

GO term: oxidoreductase activity, acting on CH-OH group of donors
Catalysis of an oxidation-reduction (redox) reaction in which a CH-OH group act as a hydrogen or electron donor and reduces a hydrogen or electron acceptor.
Identifier: GO:0016614
Parent terms: is a oxidoreductase activity
Child terms with annotated genes: lactate dehydrogenase activity (5); choline dehydrogenase activity (1); malate dehydrogenase activity (8); oxidoreductase activity, acting on the CH-OH group of donors, NAD or NADP as acceptor (117); oxidoreductase activity, acting on the CH-OH group of donors, cytochrome as acceptor (1); oxidoreductase activity, acting on the CH-OH group of donors, oxygen as acceptor (2); oxidoreductase activity, acting on the CH-OH group of donors, quinone or similar compound as acceptor (2); (2R)-oxo-acid reductase activity (1); (S)-2-hydroxyglutarate dehydrogenase activity (1); hydroxyacid-oxoacid transhydrogenase activity (1); (R)-2-hydroxyglutarate dehydrogenase activity (1)
